Organism: Homo sapiens
Source: Harmonizome dataset Biocarta Pathways
Set type: pathway
Association: protein-pathway associations from curated pathways
Measurement: association by literature curation

Genes (14):
- GRB2 (growth factor receptor bound protein 2)
- HRAS (HRas proto-oncogene, GTPase)
- IL2 (interleukin 2)
- IL2RA (interleukin 2 receptor subunit alpha)
- IL2RB (interleukin 2 receptor subunit beta)
- IL2RG (interleukin 2 receptor subunit gamma)
- JAK1 (Janus kinase 1)
- JAK3 (Janus kinase 3)
- LCK (LCK proto-oncogene, Src family tyrosine kinase)
- SHC1 (SHC adaptor protein 1)
- SOS1 (SOS Ras/Rac guanine nucleotide exchange factor 1)
- STAT5A (signal transducer and activator of transcription 5A)
- STAT5B (signal transducer and activator of transcription 5B)
- SYK (spleen associated tyrosine kinase)

Set: il 2 signaling pathway
Interleukin-2 is the prototypical member of the interleukin-2 family of cytokines. The signaling pathway initiated by Il-2 and the other family members activates the Jak-Stat intracellular cascade to regulate T cell, innate and adaptive immune responses. (Pathway Ontology, PW_0000907)
Link: http://cgap.nci.nih.gov/Pathways/BioCarta/h_il2Pathway
